Organism: Rattus norvegicus
Source: Alliance of Genome Resources disease annotations
Evidence codes: IEA electronic annotation

Associated genes (1):
- Exosc8 (exosome component 8): implicated via orthology, IEA based on EXOSC8 (Hsa)

Disease: pontocerebellar hypoplasia type 1C
A pontocerebellar hypoplasia type 1 characterized by severe muscle weakness and failure to thrive apparent in the first months of life that has material basis in homozygous or compound heterozygous mutation in the EXOSC8 gene on chromosome 13q13.3.
Identifier: DOID:0112334
Synonyms: EXOSC8-RELATED CONDITION; HYPOMYELINATION WITH SPINAL MUSCULAR ATROPHY AND CEREBELLAR HYPOPLASIA; PCH1C
Parent terms: is a autosomal recessive disease; is a pontocerebellar hypoplasia type 1
